# excretory secretory system morphology variant

Organism: Caenorhabditis elegans
Source: WormBase phenotype annotations

Variations in the form, structure or composition of related tissues that allow the animal to secrete saline fluid and maintain a proper salt balance compared to control. In C. elegans, four cell types (1 pore cell, 1 duct cell, 1 canal cell and a fused pair of gland cells) make up the excretory system (Wormatlas).

Genes whose perturbation gives this phenotype (3):
- bltp-3B (Chorein N-terminal domain-containing protein): (allele) WBPaper00040698
- egg-6 (Leucine-rich repeat-containing protein egg-6): (allele) WBPaper00040698
- let-4 (Leucine-rich repeat-containing protein let-4): (allele) WBPaper00040698

Further genes annotated to more specific terms (44):
- mua-6 (Intermediate filament protein ifa-2)
- vha-1 (V-type proton ATPase 16 kDa proteolipid subunit c 1)
- ceh-43 (Homeobox domain-containing protein;Homeobox protein ceh-43)
- ifb-1 (Intermediate filament protein ifb-1)
- nhr-31 (Nuclear hormone receptor family member nhr-31)
- mau-2 (Maternal uncoordinated protein 2)
- egl-38 (Paired box protein 5 homolog)
- lin-17 (Frizzled-4)
- unc-34 (VASP tetramerization domain-containing protein;VASP_tetra domain-containing protein;WH1 domain-containing protein)
- wnk-1 (Serine/threonine-protein kinase WNK)
- pros-1 (Homeobox protein prospero homolog 1)
- nhr-67 (Nuclear hormone receptor family member nhr-67)
- let-653 (Protein let-653)
- exc-5 (DH domain-containing protein)
- rig-6 (Contactin rig-6)
- mig-10 (Abnormal cell migration protein 10)
- C08F8.10 (ncRNA)
- arx-1 (Actin-related protein 3)
- let-51
- ifa-3 (Intermediate filament protein ifa-3)
- exc-1 (IRG-type G domain-containing protein)
- exc-7 (RRM domain-containing protein)
- exc-8
- gck-3 (Germinal center kinase 3)
- abi-1 (SH3 domain-containing protein)
- exc-4 (Chloride intracellular channel exc-4)
- exc-9 (Cysteine-rich protein 1)
- let-526 (ARID domain-containing protein)
- mig-6 (Papilin)
- snfc-5 (SWI/SNF Subunit INI1 DNA binding domain-containing protein)
- exc-3
- lam-1 (Laminin subunit beta-1)
- adn-1
- exc-6 (Excretory canal abnormal protein 6)
- ifc-2 (IF rod domain-containing protein;Intermediate Filament, C;Intermediate filament protein ifc-2)
- vha-4 (V-type proton ATPase 21 kDa proteolipid subunit c'')
- tbx-33 (Putative T-box protein 33)
- K12H4.t1 (tRNA-Pro)
- adn-2
- pat-3 (Integrin beta pat-3)
- vha-8 (V-type proton ATPase subunit E)
- vha-13 (V-type proton ATPase catalytic subunit A)
- sptf-3 (Specificity protein transcription factor 3)
- cwn-2 (Protein Wnt-2)

Identifier: WBPhenotype:0000601
Synonyms: excretory system morphology variant
Parent terms: is a organ system morphology variant
Child terms with annotated genes: excretory cell morphology variant (45); excretory duct cell morphology variant (5)
